# B.arapp

Organism: Caenorhabditis elegans
Source: WormBase anatomy annotations

post-embryonic cell of pedigree B.arapp

Genes expressed here (1):
- lin-29 (C2H2-type domain-containing protein;Zinc finger transcription factor lin-29): WBPaper00003403

Identifier: WBbt:0007066
Parent terms: is a post-embryonic cell
